GO term: lung development
Species: Mus musculus
Database: Gene Ontology annotations
Description: The process whose specific outcome is the progression of the lung over time, from its formation to the mature structure. In all air-breathing vertebrates the lungs are developed from the ventral wall of the oesophagus as a pouch which divides into two sacs. In amphibians and many reptiles the lungs retain very nearly this primitive sac-like character, but in the higher forms the connection with the esophagus becomes elongated into the windpipe and the inner walls of the sacs become more and more divided, until, in the mammals, the air spaces become minutely divided into tubes ending in small air cells, in the walls of which the blood circulates in a fine network of capillaries. In mammals the lungs are more or less divided into lobes, and each lung occupies a separate cavity in the thorax.
Identifier: GO:0030324
Parent terms: is a animal organ development; part of respiratory tube development; part of respiratory system development
Child terms with annotated genes: lung alveolus development (70); lung morphogenesis (65); lung vasculature development (13); lung connective tissue development (2); lung epithelium development (47); lung pattern specification process (1); bronchiole development (4); lung growth (7); right lung development (2); left lung development (4); lung lobe development (9); lung cell differentiation (33); lung-associated mesenchyme development (11); mesenchymal cell differentiation involved in lung development (2); mesenchymal cell proliferation involved in lung development (4); lung smooth muscle development (2)
Aspect: biological process
Evidence codes: IBA biological aspect of ancestor; IDA direct assay; IEA electronic annotation; IGI genetic interaction; IMP mutant phenotype; ISO sequence orthology; ISS sequence or structural similarity; TAS traceable author statement

Genes annotated directly (120):
- Anxa2 (annexin A2): acts upstream of or within, IMP PMID:24357721
- Dicer1 (dicer 1, ribonuclease type III): acts upstream of or within, IMP (results in development of lung) PMID:16452165
- Fbxw7 (F-box and WD-40 domain protein 7): acts upstream of or within, IMP PMID:21503901
- Ccdc40 (coiled-coil domain containing 40): involved in, IMP PMID:21131974; ISO
- Ift25 (intraflagellar transport 25): acts upstream of or within, IMP (occurs in lung) PMID:22595669
- Jmjd6 (jumonji domain containing 6): acts upstream of or within, IMP (results in development of lung) PMID:14645847; IMP (results in development of lung) PMID:15345036
- Stk40 (serine/threonine kinase 40): acts upstream of or within, IMP PMID:23293024
- Elk1 (ETS transcription factor ELK1): acts upstream of or within, IMP PMID:31877385
- Muc19 (mucin 19): acts upstream of or within, IMP PMID:37475871
- Wwp1 (WW domain containing E3 ubiquitin protein ligase 1): involved in, TAS PMID:11375995
- Foxp1 (forkhead box P1): acts upstream of or within, IGI with Foxp2 (results in development of lung) PMID:17428829
- Sp3 (trans-acting transcription factor 3): acts upstream of or within, IGI with Sp1 (results in development of lung) PMID:17584888
- Tshz3 (teashirt zinc finger family member 3): involved in, IMP PMID:18776146
- Aldh1a2 (aldehyde dehydrogenase family 1, subfamily A2): acts upstream of or within, IMP PMID:16427040; IMP PMID:16806149
- Hps1 (HPS1, biogenesis of lysosomal organelles complex 3 subunit 1): acts upstream of or within, IGI with Ap3b1 PMID:12777251
- Mir302d (microRNA 302d): acts upstream of or within, IGI with Mir302a PMID:21350014; IGI with Mir302b PMID:21350014; IGI with Mir302c PMID:21350014; IGI with Mir367 PMID:21350014
- Nkx2-9 (NK2 homeobox 9): acts upstream of or within, IMP (results in development of bronchiole epithelium) PMID:17079460
- Fosl2 (fos-like antigen 2): acts upstream of or within, IMP PMID:30181393
- Bag6 (BCL2-associated athanogene 6): involved in, IMP PMID:16287848
- Rbp4 (retinol binding protein 4, plasma): involved in, IMP PMID:15994349
- Mir302b (microRNA 302b): acts upstream of or within, IGI with Mir302a PMID:21350014; IGI with Mir302c PMID:21350014; IGI with Mir302d PMID:21350014; IGI with Mir367 PMID:21350014
- Gli3 (GLI-Kruppel family member GLI3): acts upstream of or within, IGI with Shh (results in development of lung) PMID:15136151; IMP (results in development of lung) PMID:9268579 | involved in, IEA
- Foxp2 (forkhead box P2): acts upstream of or within, IGI with Foxp1 (results in development of lung) PMID:17428829
- Foxf1 (forkhead box F1): acts upstream of or within, IMP PMID:11437453; IMP (results in development of lung) PMID:11493558 | involved in, IEA; ISO
- Fgf10 (fibroblast growth factor 10): acts upstream of or within, IDA (results in development of left lung epithelium) PMID:16375885; IDA (results in development of right lung epithelium) PMID:16375885; IMP PMID:17560563; IDA (results in development of lung) PMID:9428423; 1 more
- Fgfr1 (fibroblast growth factor receptor 1): acts upstream of or within, IMP (results in development of lung) PMID:15576401; IGI with Fgfr2 (results in development of left lung rudiment mesenchyme) PMID:16540513; IGI with Fgfr2 (results in development of right lung rudiment) PMID:16540513 | involved in, IEA
- Odad4 (outer dynein arm complex subunit 4): acts upstream of or within, IMP (occurs in embryo) PMID:27486780
- Mir19b-1 (microRNA 19b-1): acts upstream of or within, IGI with Mir18 PMID:18329372; IGI with Mir20a PMID:18329372; IGI with Mir19a PMID:18329372; IGI with Mir17 PMID:18329372; 1 more
- Flvcr2 (feline leukemia virus subgroup C cellular receptor 2): acts upstream of or within, IMP PMID:39300060; ISS PMID:39300060
- Dnaaf3 (dynein, axonemal assembly factor 3): acts upstream of or within, IMP PMID:39289782
- Fgf2 (fibroblast growth factor 2): acts upstream of or within, IDA (results in development of lung) PMID:15576401; IGI with Shh PMID:17187775
- Abca3 (ATP-binding cassette, sub-family A member 3): involved in, IMP PMID:17540762; IMP PMID:20190032
- Fgf18 (fibroblast growth factor 18): acts upstream of or within, IMP (results in development of lung) PMID:15336546
- Epas1 (endothelial PAS domain protein 1): acts upstream of or within, IMP (results in development of lung epithelium) PMID:12053176 | involved in, IBA
- Ap3b1 (adaptor-related protein complex 3, beta 1 subunit): acts upstream of or within, IGI with Hps1 PMID:12777251
- Gli1 (GLI-Kruppel family member GLI1): acts upstream of or within, IGI with Gli2 (results in development of lung) PMID:10725236 | involved in, IEA
- Cebpa (CCAAT/enhancer binding protein alpha): acts upstream of or within, IMP (results in development of lung epithelium) PMID:16467360 | involved in, IMP PMID:8798745
- Fgfr2 (fibroblast growth factor receptor 2): acts upstream of or within, IMP (results in development of lung) PMID:10518547; IGI with Fgfr1 (results in development of left lung rudiment mesenchyme) PMID:16540513; IGI with Fgfr1 (results in development of right lung rudiment) PMID:16540513 | involved in, IEA
- Cux1 (cut-like homeobox 1): acts upstream of or within, IMP PMID:11544187
- Igf1 (insulin-like growth factor 1): acts upstream of or within, IGI with Lif PMID:16691571
- Mir302a (microRNA 302a): acts upstream of or within, IGI with Mir302b PMID:21350014; IGI with Mir302c PMID:21350014; IGI with Mir302d PMID:21350014; IGI with Mir367 PMID:21350014
- Shh (sonic hedgehog signaling molecule): acts upstream of or within, IGI with Gli3 (results in development of lung) PMID:15136151; IMP (results in development of lung) PMID:15136151; IMP (results in development of lung) PMID:15305287; IMP (results in development of carina trachea) PMID:15305287; 4 more
- Tbx5 (T-box 5): acts upstream of or within, IMP PMID:12508227
- Mir17 (microRNA 17): acts upstream of or within, IGI with Mir18 PMID:18329372; IGI with Mir20a PMID:18329372; IGI with Mir19a PMID:18329372; IGI with Mir19b-1 PMID:18329372; 1 more
- Pitx2 (paired-like homeodomain transcription factor 2): acts upstream of or within, IMP (results in development of left lung) PMID:10498698; IMP (results in development of left lung) PMID:10499586; IMP (results in development of left lung rudiment) PMID:10572050; IMP PMID:18231602
- Mir20a (microRNA 20a): acts upstream of or within, IGI with Mir18 PMID:18329372; IGI with Mir19a PMID:18329372; IGI with Mir17 PMID:18329372; IGI with Mir19b-1 PMID:18329372; 1 more
- Cyp1a2 (cytochrome P450, family 1, subfamily a, polypeptide 2): acts upstream of or within, IMP PMID:7761462
- Mmp14 (matrix metallopeptidase 14 (membrane-inserted)): acts upstream of or within, IMP PMID:15572153
- Bmp4 (bone morphogenetic protein 4): acts upstream of or within, IMP (results in development of lung) PMID:16414041
- Bloc1s6 (biogenesis of lysosomal organelles complex-1, subunit 6, pallidin): acts upstream of or within, IMP PMID:16439805 | involved in, IMP PMID:16439805; IMP PMID:19381131
- Sp1 (trans-acting transcription factor 1): acts upstream of or within, IGI with Sp3 (results in development of lung) PMID:17584888
- Mosmo (modulator of smoothened): acts upstream of or within, IMP PMID:34486668
- Timeless (timeless circadian clock 1): acts upstream of or within, IMP (results in development of lung) PMID:12950082
- Acvr2b (activin receptor IIB): acts upstream of or within, IGI with Smad2 PMID:17849440
- Notch1 (notch 1): acts upstream of or within, IMP (results in development of lung) PMID:15064243
- Nos3 (nitric oxide synthase 3, endothelial cell): acts upstream of or within, IMP PMID:15016731
- Wnt5a (WNT family member 5A): acts upstream of or within, IMP PMID:12142021
- Ada (adenosine deaminase): acts upstream of or within, IMP (results in development of lung) PMID:7670465
- Hes1 (hes family bHLH transcription factor 1): acts upstream of or within, IMP (results in development of lung) PMID:10952889
- Mir367 (microRNA 367): acts upstream of or within, IGI with Mir302a PMID:21350014; IGI with Mir302b PMID:21350014; IGI with Mir302c PMID:21350014; IGI with Mir302d PMID:21350014
- Crh (corticotropin releasing hormone): acts upstream of or within, IMP PMID:10861000
- Chi3l1 (chitinase 3 like 1): involved in, ISS; IEA; ISO
- Rab3a (RAB3A, member RAS oncogene family): acts upstream of or within, IMP (results in development of lung) PMID:11359932
- Kdr (kinase insert domain protein receptor): acts upstream of or within, IMP PMID:16375885
- Nodal (nodal growth differentiation factor): acts upstream of or within, IMP PMID:11311163
- Foxa2 (forkhead box A2): acts upstream of or within, IGI with Foxa1 (results in development of lung) PMID:15668254
- Clcn2 (chloride channel, voltage-sensitive 2): involved in, ISO; IEA
- Lif (leukemia inhibitory factor): acts upstream of or within, IGI with Igf1 PMID:16691571
- Nfib (nuclear factor I/B): acts upstream of or within, IMP PMID:11850179; IMP (results in development of lung) PMID:15632069
- Smpd3 (sphingomyelin phosphodiesterase 3, neutral): acts upstream of or within, IMP PMID:22945695
- Slc23a1 (solute carrier family 23 (nucleobase transporters), member 1): involved in, IMP PMID:11984597
- Sim2 (single-minded family bHLH transcription factor 2): acts upstream of or within, IMP PMID:12024028
- Fgf7 (fibroblast growth factor 7): involved in, IBA; ISO
- Zfpm2 (zinc finger protein, multitype 2): acts upstream of or within, IMP (results in development of lung) PMID:16103912
- Adamts2 (ADAM metallopeptidase with thrombospondin type 1 motif 2): acts upstream of or within, IMP (results in development of lung) PMID:16556917
- Ccbe1 (collagen and calcium binding EGF domains 1): acts upstream of or within, IMP PMID:24733830
- Lama5 (laminin, alpha 5): acts upstream of or within, IMP (results in development of lung) PMID:12051813 | involved in, IEA
- Hsd11b1 (hydroxysteroid 11-beta dehydrogenase 1): acts upstream of or within, IMP PMID:12439781
- Smad2 (SMAD family member 2): acts upstream of or within, IGI with Acvr2b PMID:17849440
- Nkx2-1 (NK2 homeobox 1): acts upstream of or within, IMP PMID:10706142; IMP PMID:12829717; IGI with Mir302a PMID:21350014; IGI with Mir302b PMID:21350014; 4 more | involved in, IEA
- Spry2 (sprouty RTK signaling antagonist 2): acts upstream of or within, IMP PMID:10074434
- Fgf9 (fibroblast growth factor 9): acts upstream of or within, IMP PMID:11493531; IDA (results in development of left lung rudiment mesenchyme) PMID:16540513; IDA (results in development of right lung rudiment) PMID:16540513
- Hikeshi (heat shock protein nuclear import factor): acts upstream of or within, IMP PMID:16157679
- Vegfa (vascular endothelial growth factor A): acts upstream of or within, IMP (results in development of lung) PMID:12053176; IMP (results in development of left lung epithelium) PMID:15927453; IMP (results in development of right lung epithelium) PMID:15927453; IDA (occurs in lung epithelium) PMID:16375885 | involved in, IEA
- Ctnnb1 (catenin beta 1): acts upstream of or within, IMP PMID:12885771; IMP PMID:18231602
- Tgfbr2 (transforming growth factor, beta receptor II): acts upstream of or within, IMP (results in development of lung) PMID:18990706 | involved in, IEA
- Gli2 (GLI-Kruppel family member GLI2): acts upstream of or within, IGI with Gli1 (results in development of lung) PMID:10725236; IMP (results in development of right lung rudiment) PMID:9731531 | involved in, IEA
- Ppp1ca (protein phosphatase 1 catalytic subunit alpha): acts upstream of or within, IMP (results in development of lung) PMID:15042703
- Mycn (Mycn proto-oncogene, bHLH transcription factor): acts upstream of or within, IMP (results in development of left lung epithelium) PMID:15716345; IMP (results in development of right lung epithelium) PMID:15716345
- Eva1a (eva-1 homolog A, regulator of programmed cell death): acts upstream of or within, IMP PMID:28151473
- Bmpr1a (bone morphogenetic protein receptor, type 1A): acts upstream of or within, IMP (results in development of lung) PMID:16414041
- Fgf8 (fibroblast growth factor 8): acts upstream of or within, IMP (results in development of lung) PMID:10411502
- Lox (lysyl oxidase): acts upstream of or within, IMP (results in development of left lung alveolus) PMID:16192629; IMP (results in development of left lung alveolar duct) PMID:16192629
- Hoxa5 (homeobox A5): acts upstream of or within, IMP (results in development of lung) PMID:17417799
- Lipa (lipase A, lysosomal acid type): acts upstream of or within, IMP (results in development of lung) PMID:14644759
- Mir19a (microRNA 19a): acts upstream of or within, IGI with Mir18 PMID:18329372; IGI with Mir20a PMID:18329372; IGI with Mir17 PMID:18329372; IGI with Mir19b-1 PMID:18329372; 1 more
- Tmtc3 (transmembrane and tetratricopeptide repeat containing 3): acts upstream of or within, IMP PMID:21956870
- Pdpn (podoplanin): acts upstream of or within, IMP PMID:12654292
- Ift88 (intraflagellar transport 88): acts upstream of or within, IMP PMID:19036983
- Pdgfra (platelet derived growth factor receptor, alpha polypeptide): acts upstream of or within, IMP (results in development of lung) PMID:11803579 | involved in, IEA
- Ep300 (E1A binding protein p300): acts upstream of or within, IMP PMID:14517255
- Hmgb1 (high mobility group box 1): acts upstream of or within, IMP (results in development of lung) PMID:10391216
- Mir302c (microRNA 302c): acts upstream of or within, IGI with Mir302a PMID:21350014; IGI with Mir302b PMID:21350014; IGI with Mir302d PMID:21350014; IGI with Mir367 PMID:21350014
- Ywhaz (tyrosine 3-monooxygenase/tryptophan 5-monooxygenase activation protein, zeta polypeptide): involved in, IMP PMID:29118970
- Ccn2 (cellular communication network factor 2): acts upstream of or within, IMP PMID:18213577
- Dhcr7 (7-dehydrocholesterol reductase): acts upstream of or within, IMP (results in development of lung) PMID:15005800
- Wnt7b (WNT family member 7B): acts upstream of or within, IMP PMID:18343501
- Tbx4 (T-box 4): acts upstream of or within, IMP PMID:12508227
- Loxl3 (lysyl oxidase-like 3): involved in, IMP PMID:27645581
- Col6a1 (collagen, type VI, alpha 1): acts upstream of or within, IMP PMID:24357721
- Foxa1 (forkhead box A1): acts upstream of or within, IGI with Foxa2 (results in development of lung) PMID:15668254
- Fgf1 (fibroblast growth factor 1): acts upstream of or within, IDA (results in development of lung) PMID:15576401
- Fbn1 (fibrillin 1): acts upstream of or within, IMP PMID:16439805 | involved in, IMP PMID:16439805
- Col3a1 (collagen, type III, alpha 1): involved in, IMP PMID:17960558
- Mir18 (microRNA 18): acts upstream of or within, IGI with Mir20a PMID:18329372; IGI with Mir19a PMID:18329372; IGI with Mir17 PMID:18329372; IGI with Mir19b-1 PMID:18329372; 1 more
- Gpc3 (glypican 3): acts upstream of or within, IMP (results in development of lung) PMID:10402475
- Tab1 (TGF-beta activated kinase 1/MAP3K7 binding protein 1): acts upstream of or within, IMP PMID:12464436
- Mir92-1 (microRNA 92-1): acts upstream of or within, IGI with Mir18 PMID:18329372; IGI with Mir20a PMID:18329372; IGI with Mir19a PMID:18329372; IGI with Mir17 PMID:18329372; 1 more
- Heg1 (heart development protein with EGF-like domains 1): acts upstream of or within, IMP (results in development of lung) PMID:19151727
- Fgfr4 (fibroblast growth factor receptor 4): acts upstream of or within, IMP (results in development of lung) PMID:15576401 | involved in, IEA

Genes annotated directly: involved in, IEA (8):
Mme Phex Prox1 Hmgcs2 Srebf1 Lama1 Bmpr2 Fgfr3

Genes annotated directly: involved in, IEA; ISO (5):
- Dnaaf1 (dynein, axonemal assembly factor 1)
- Ccdc39 (coiled-coil domain containing 39)
- Itga3 (integrin alpha 3)
- Nphp3 (nephronophthisis 3 (adolescent))
- Zic3 (zinc finger protein of the cerebellum 3)

Genes annotated directly: involved in, ISO (5):
- Asah1 (N-acylsphingosine amidohydrolase 1)
- Cftr (CF transmembrane conductance regulator)
- Mgp (matrix Gla protein)
- Sparc (secreted acidic cysteine rich glycoprotein)
- Stra6 (stimulated by retinoic acid gene 6)

Further genes annotated to more specific terms (111):
- Ptk7 (PTK7 protein tyrosine kinase 7)
- Sox11 (SRY (sex determining region Y)-box 11)
- Tcf21 (transcription factor 21)
- Man2a1 (mannosidase 2, alpha 1)
- Atxn1l (ataxin 1-like)
- Ptges3 (prostaglandin E synthase 3)
- Plod3 (procollagen-lysine, 2-oxoglutarate 5-dioxygenase 3)
- Rdh10 (retinol dehydrogenase 10 (all-trans))
- Flt4 (FMS-like tyrosine kinase 4)
- Myocd (myocardin)
- Dppa2 (developmental pluripotency associated 2)
- Asxl1 (ASXL transcriptional regulator 1)
- Fndc3b (fibronectin type III domain containing 3B)
- Bmp2 (bone morphogenetic protein 2)
- Nkiras2 (NFKB inhibitor interacting Ras-like protein 2)
- Tgfb3 (transforming growth factor, beta 3)
- Pdgfa (platelet derived growth factor, alpha)
- Zfp157 (zinc finger protein 157)
- Psen2 (presenilin 2)
- Tbx2 (T-box 2)
- Hmga1 (high mobility group AT-hook 1)
- Ppp3r1 (protein phosphatase 3, regulatory subunit B, alpha isoform (calcineurin B, type I))
- Dspp (dentin sialophosphoprotein)
- Creb1 (cAMP responsive element binding protein 1)
- Hopx (HOP homeobox)
- Vangl2 (VANGL planar cell polarity 2)
- Rxfp1 (relaxin/insulin-like family peptide receptor 1)
- Hs6st1 (heparan sulfate 6-O-sulfotransferase 1)
- Sav1 (salvador family WW domain containing 1)
- Tgfb1 (transforming growth factor, beta 1)
- Itgb6 (integrin beta 6)
- Wfdc2 (WAP four-disulfide core domain 2)
- Gh (growth hormone)
- Gata4 (GATA binding protein 4)
- Phf14 (PHD finger protein 14)
- Tnc (tenascin C)
- Hipk2 (homeodomain interacting protein kinase 2)
- Yap1 (yes-associated protein 1)
- Agr2 (anterior gradient 2)
- Klf2 (Kruppel-like transcription factor 2 (lung))
- Igfbp5 (insulin-like growth factor binding protein 5)
- Sec24b (SEC24 homolog B, COPII coat complex component)
- Ascl1 (achaete-scute family bHLH transcription factor 1)
- Gata6 (GATA binding protein 6)
- Sftpd (surfactant associated protein D)
- Mapk3 (mitogen-activated protein kinase 3)
- Tmem38b (transmembrane protein 38B)
- Thra (thyroid hormone receptor alpha)
- Tnrc6c (trinucleotide repeat containing 6c)
- Celsr1 (cadherin, EGF LAG seven-pass G-type receptor 1)
- Rc3h2 (ring finger and CCCH-type zinc finger domains 2)
- Mapk8ip3 (mitogen-activated protein kinase 8 interacting protein 3)
- Kras (Kras proto-oncogene, GTPase)
- Wnt11 (WNT family member 11)
- Spry1 (sprouty RTK signaling antagonist 1)
- Aimp2 (aminoacyl tRNA synthetase complex-interacting multifunctional protein 2)
- Rbpj (recombination signal binding protein for immunoglobulin kappa J region)
- Dppa4 (developmental pluripotency associated 4)
- Ace (angiotensin I converting enzyme)
- Cic (capicua transcriptional repressor)
- Ncor2 (nuclear receptor co-repressor 2)
- Atp7a (ATPase, copper transporting, alpha polypeptide)
- Abca12 (ATP-binding cassette, sub-family A member 12)
- Rcn3 (reticulocalbin 3, EF-hand calcium binding domain)
- Srf (serum response factor)
- Errfi1 (ERBB receptor feedback inhibitor 1)
- Map2k1 (mitogen-activated protein kinase kinase 1)
- Sox2 (SRY (sex determining region Y)-box 2)
- Foxp4 (forkhead box P4)
- Nog (noggin)
- Thrb (thyroid hormone receptor beta)
- Dag1 (dystroglycan 1)
- Selenon (selenoprotein N)
- Pgr (progesterone receptor)
- Hmga2 (high mobility group AT-hook 2)
- Foxj1 (forkhead box J1)
- Pkd1 (polycystin 1, transient receptor potential channel interacting)
- Cldn18 (claudin 18)
- Dlg5 (discs large MAGUK scaffold protein 5)
- Esrp1 (epithelial splicing regulatory protein 1)
- Ctsz (cathepsin Z)
- Spdef (SAM pointed domain containing ets transcription factor)
- Atxn1 (ataxin 1)
- Slc7a11 (solute carrier family 7 (cationic amino acid transporter, y+ system), member 11)
- Mapk1 (mitogen-activated protein kinase 1)
- Tns3 (tensin 3)
- Man1a2 (mannosidase, alpha, class 1A, member 2)
- Pthlh (parathyroid hormone-like peptide)
- Grhl2 (grainyhead like transcription factor 2)
- Rbbp9 (retinoblastoma binding protein 9, serine hydrolase)
- Cfc1 (cryptic, EGF-CFC family member 1)
- Nkiras1 (NFKB inhibitor interacting Ras-like protein 1)
- Hhex (hematopoietically expressed homeobox)
- Map2k2 (mitogen-activated protein kinase kinase 2)
- Ext1 (exostosin glycosyltransferase 1)
- Adamtsl2 (ADAMTS-like 2)
- Rspo2 (R-spondin 2)
- Sox9 (SRY (sex determining region Y)-box 9)
- Mmp12 (matrix metallopeptidase 12)
- Pdgfrb (platelet derived growth factor receptor, beta polypeptide)
- Lta4h (leukotriene A4 hydrolase)
- Tmem67 (transmembrane protein 67)
- Edn2 (endothelin 2)
- Pkdcc (protein kinase domain containing, cytoplasmic)
- Ctsh (cathepsin H)
- Esrp2 (epithelial splicing regulatory protein 2)
- Rpl13a (ribosomal protein L13A)
- Hhip (Hedgehog-interacting protein)
- Ltbp3 (latent transforming growth factor beta binding protein 3)
- Id1 (inhibitor of DNA binding 1, HLH protein)
- Cmtm6 (CKLF-like MARVEL transmembrane domain containing 6)
